Compound: AROTINOID ACID
Species: Homo sapiens
Database: DGIdb

Targets (14):
- CYP2D6 (cytochrome P450 family 2 subfamily D member 6 (gene/pseudogene)): DTC
- GMNN (geminin DNA replication inhibitor): DTC
- CYP2C19 (cytochrome P450 family 2 subfamily C member 19): DTC
- RARB (retinoic acid receptor beta): agonist; DTC, GuideToPharmacology
- HSD17B10 (hydroxysteroid 17-beta dehydrogenase 10): DTC
- NFKB1 (nuclear factor kappa B subunit 1): DTC
- RXRA (retinoid X receptor alpha): DTC
- PLK1 (polo like kinase 1): DTC
- RARG (retinoic acid receptor gamma): agonist; DTC, GuideToPharmacology
- POLI (DNA polymerase iota): DTC
- RARA (retinoic acid receptor alpha): agonist; DTC, GuideToPharmacology
- USP1 (ubiquitin specific peptidase 1): DTC
- EHMT2 (euchromatic histone lysine methyltransferase 2): DTC
- NFE2L2 (NFE2 like bZIP transcription factor 2): DTC
